# negative regulation of ERAD pathway

Organism: Caenorhabditis elegans
Source: Gene Ontology annotations
Aspect: biological process
Evidence codes: IBA biological aspect of ancestor

Any process that stops, prevents or reduces the frequency, rate or extent of ERAD pathway.

Genes annotated directly (2):
- F59E12.6 (ubiquitinyl hydrolase 1): involved in, IBA
- usp-14 (Ubiquitin carboxyl-terminal hydrolase 14): involved in, IBA

Identifier: GO:1904293
Synonyms: down regulation of endoplasmic reticulum-associated degradation; down regulation of ERAD pathway; down-regulation of endoplasmic reticulum-associated degradation; down-regulation of ERAD pathway; downregulation of endoplasmic reticulum-associated degradation; downregulation of ERAD pathway
Parent terms: is a negative regulation of proteasomal protein catabolic process; is a negative regulation of response to endoplasmic reticulum stress; is a regulation of ERAD pathway
Regulates: negatively regulates ERAD pathway
